# chromo shadow domain binding

Organism: Drosophila melanogaster
Source: Gene Ontology annotations
Aspect: molecular function
Evidence codes: IMP mutant phenotype

Binding to a chromo shadow domain, a protein domain that is distantly related, and found in association with, the chromo domain.

Genes annotated directly (1):
- Ssrp (Structure specific recognition protein): enables, IMP PMID:20889714

Identifier: GO:0070087
Synonyms: chromoshadow domain binding
Parent terms: is a protein domain specific binding
